# creatine biosynthetic process

Organism: Xenopus laevis
Source: Gene Ontology annotations
Aspect: biological process
Evidence codes: IEA electronic annotation

The chemical reactions and pathways resulting in the formation of creatine, N-[amino(imino)methyl]-N-methylglycine. Creatine is formed by a process beginning with amidino group transfer from L-arginine to glycine to form guanidinoacetate, followed by methyl group transfer from S-adenosyl-L-methionine to guanidinoacetate; it is then is phosphorylated to form a pool that stores high energy phosphate for the replenishment of ATP during periods of high, or fluctuating energy demand. In animals, most creatine is transported to and used in muscle.

Genes annotated directly: acts upstream of or within, IEA (4):
gamt.L, gamt.S, gatm.L, gatm.S

Identifier: GO:0006601
Synonyms: creatine anabolism; creatine biosynthesis; creatine formation; creatine synthesis
Parent terms: is a creatine metabolic process; is a modified amino acid biosynthetic process; is a monocarboxylic acid biosynthetic process
